Organism: Drosophila melanogaster
Source: FlyBase metabolic pathways

Members (6):
- CG10467 (uncharacterized protein)
- CG32444 (uncharacterized protein)
- Gale (UDP-galactose 4'-epimerase)
- Galk (Galactokinase)
- Galt (Galactose-1-phosphate uridylyltransferase)
- Pgm1 (Phosphoglucose mutase 1)

Pathway: Galactose catabolism (GALCA)
Identifier: FBgg0002056
Parent terms: subgroup of Nucleotide-sugar biosynthesis (NTSUB)
